Organism: Rattus norvegicus
Source: Rat Genome Database disease ontology annotations
Evidence codes: ISO sequence orthology

Genes annotated directly (2):
- Cep290 (centrosomal protein 290): ISO from ClinVar PMID:16909394
- Nphp1 (nephrocystin 1): ISO from OMIM; ISO from ClinVar PMID:10620543

Disease: Senior-Loken syndrome 1
A Senior-Loken syndrome that has material basis in homozygous mutation in the NPHP1 gene on chromosome 2q13.
Identifier: DOID:0061277
Synonyms: SLSN1
Parent terms: is a Senior-Loken syndrome
